# Beaking of vertebral bodies

Organism: Homo sapiens
Source: DisGeNET, all sources
Class: Finding

Score 0.1 to 0.3 (13):
AGA COL2A1 COL11A2 COMP FLNB GLB1 NPR2 SERPINF1 PYCR1 TMCO1 DYM GORAB SH3PXD2B

UMLS: C1856599
